# RBCK1 (RANBP2-type and C3HC4-type zinc finger containing 1)

Organism: Homo sapiens
Source: ChEA3 tissue library, retina
Content: genes co-expressed with the factor in samples of this tissue

Co-expressed genes (300):
SQSTM1, SACK1G, TRIM25, BCAR3, UPP1, TPD52L2, AMDHD2, ELK1, ESYT1, ENTPD6, AXIN1, UTP4, CPNE1, CHMP1A, TRIB3, KRT18, NAA10, NOB1, PLP2, FBLIM1, CCDC86, CC2D1B, RPL12P14, ATG101, PIP5KL1,
RPL41P2, AIFM2, ARHGEF28, MROH6, ELL, PPP1R15A, APRT, SNX9, FLNB, POFUT1, SPATA2L, UTP14A, WDR45, EIF6, CCDC102A, RGS19, ATIC, CDC25B, PYGB, MAFG, CEBPB, SLC8B1, DHX34, GFER, TRADD,
MT1JP, EIF2S2, PLEKHM2, EPHA2, HDAC7, EEF1D, AC068491.3, ITGB1P1, KRT8, CTU2, AREG, HOXD3, PES1, MTHFD1L, MICAL2, CHST7, RPS2P5, SLC1A5, CPNE2, EEF2, AK2, TAF6, ZGPAT, PXDC1, LTBP4,
SLC38A7, TFE3, ITPA, SLC2A4RG, CTSA, PABPC1L, DHX37, ABCF2, MARS1, CLCN7, KLHDC4, IRF3, PAQR7, SPR, PPM1F, RCC1, ARHGEF35, LIME1, TICAM1, TNNT1, RP4-583P15.15, GSS, PRKAG2, BCL2L1, EIF3I,
GNA12, MOB3C, MKNK2, SH3KBP1, HYOU1, ZC3H18, PSAT1P3, NOP2, TWF2, DDX27, FTH1P4, RPS2, NQO1, RP11-864N7.2, RANGAP1, NOC2L, SLC52A2, GALNS, ADRM1, TSSK6, ADISSP, PDIA4, AARS1, WDR46, MAVS,
NECAP2, PHGDH, PLOD3, SHMT2, GART, GSDMD, AP5Z1, GANAB, AHCY, FBXO17, ARHGEF1, PPP1R18, TNIP2, CLIC1, SERPINB8, TRIP10, TRIML2, CSNK1G2, PNPLA6, TM4SF19, ADCK2, CARS1, MAGOH3P, ERFE, RHBDF2,
ARFGAP1, LRRC42, CORO1B, PTPRH, RP4-803A2.2, CBS, ARMC7, VAC14, DECR2, RP11-314N13.10, GFPT2, WASHC5, ANKRD11, BCAT2, TBC1D2, BTF3P6, GDF15, HELZ2, TEAD4, ZNF598, ARPC1B, SIRT7, RPS5P2, PLEKHM1, RAB19,
PYCR1, TXNRD1, CDCP1, TBC1D20, PRPF31, EMD, SNAI1, S100A6, ZNF512B, HM13, TARS1, ZNF593, PRKD2, BATF3, ASL, OSMR, NIP7, IFI35, RRAS2, LBX2, RER1, NIBAN2, TNFRSF12A, PLIN3, SHC1,
UAP1, MAPK12, NIBAN1, SLC38A2, PTBP1, GHSR, SLC35A2, PFN1, KIAA0930, FPGS, SLC25A43, PLD2, TOP1MT, MGAT4B, KRT18P60, WASF2, FDX2, AC016831.6, IKBKG, FLCN, ZNF335, ZDHHC7, YARS1, MED10, TAP2,
BCL2L12, PLEKHF1, SP6, S100A13, TMEM43, APMAP, RP11-592N21.1, C19orf48P, RTEL1-TNFRSF6B, RELB, E2F4, MPG, SZRD1, TPCN1, IRAK1, RPL13, RRP12, APEH, SHKBP1, CAPN1, AATF, C11orf91, TMEM200B, RP11-713C19.1, PPARG,
PROCR, ITGA3, MYEOV, AJUBA, CLPTM1L, FAM25A, RAB43, RNF166, NELFE, ICAM3, BLZF2P, EID3, TPT1P13, SBNO2, NEURL3, TRIM11, VASP, POMGNT1, RP11-361F15.5, NR2C2AP, SAE1, GRWD1, HSPE1P26, ERAP1, TMCO4,
ATXN2L, RP11-467L13.5, TSPAN17, GRK6, BRMS1, RPS21, PISD, PSME2, RP11-456N14.6, HMGA1, TYK2, GNB2, FLII, UBE2Z, AC002398.9, GRIN3B, RPS6KA4, ADORA2B, GALE, OSER1, YDJC, RHOC, OGFR, IGFL1P2, HLA-W
